microRNA set: KLHDC5
Species: Homo sapiens
Database: miEAA, NPInter mature

microRNAs (4):
hsa-miR-155-3p, hsa-miR-21-3p, hsa-miR-26a-2-3p, hsa-miR-92a-1-5p
